GO term: mesenchymal cell proliferation involved in ureteric bud development
Species: Bos taurus
Database: Gene Ontology annotations
Description: The multiplication or reproduction of cells, resulting in the expansion of a mesenchymal cell population of the ureteric bud, that contributes to ureteric bud development.
Identifier: GO:0072138
Parent terms: is a mesenchymal cell proliferation; is a cell proliferation involved in kidney development; part of ureteric bud development
Aspect: biological process
Evidence codes: IEA electronic annotation

Genes annotated directly (1):
- GPC3 (glypican 3): involved in, IEA
